# Mycobacterium fortuitum

Organism: Homo sapiens
Source: Enrichr library Rare Diseases AutoRIF ARCHS4 Predictions
Set type: genes associated with a disease
Resource: https://amp.pharm.mssm.edu/geneshot/

Genes (200):
ABCB11 ABCG8 ACAA1 ACSL1 ACSM5 ADH1A ADH1C ADH4 ADH6 AFM AGXT AKR1C4 ALB AMBP AMPD3 ANGPTL3 AOAH AOX1 APOA5 APOBR APOC1 APOC2 APOC4-APOC2 APOH AQP9
ARAP1 ARG1 ARRB2 ASGR2 BCL3 C1QC C1RL C2 C3AR1 C3P1 C4A C4B C4BPA C5AR1 C6 C8A C8B C9 CCR1 CCR5 CD163 CD302 CD4 CD68 CEBPB
CFB CFHR2 CFHR3 CFHR4 CFHR5 CPB2 CREG1 CSF1R CTDSP1 CTSS CTSZ CYP27A1 CYP2C8 CYP2C9 CYP2D6 CYP2E1 CYP4A11 CYP4F3 CYP8B1 CYTH4 DPYS EFHD2 EMILIN2 EPHX1 F11
F7 F9 FCGRT FGA FGB FGL1 FLVCR2 FTCD FURIN GAA GBP2 GJB1 GLYCTK GRN GYS2 H6PD HAO1 HAO2 HCK HGD HLA-A HP HPD HPR HPX
HSD17B6 ICAM1 IL10RA IL13RA1 IL6R ITGAM ITGAX ITIH1 ITIH3 ITIH4 KCNQ1 KNG1 LAPTM5 LGALS9 LILRB2 LILRB3 LILRB4 LITAF LRG1 MAN2B1 MAT1A MBL2 MGAT1 MTND4P20 MYO9B
NCF2 NINJ1 NPL NR1H4 NR1I2 NUCB1 OGFR ORM1 ORM2 OSCAR OTC PAH PIK3AP1 PIK3R5 PILRA PLEKHO2 PLG PRKCD PROC PSAP RNF19B RP4-608O15.3 RP5-966M1.6 RPS6KA1 RXRA
SAA4 SBNO2 SDS SEC16B SECTM1 SELENOP SERPINA1 SERPINA4 SERPINC1 SERPINF2 SIGLEC1 SIGLEC9 SIRPA SLC15A3 SLC22A1 SLC22A7 SLC25A47 SLC2A2 SLC43A2 SLC66A2 SLCO1B1 SLCO2B1 SPI1 SQOR STAT6
STX11 TAP1 TBC1D2B TCIRG1 TDO2 THEMIS2 TLR2 TMBIM1 TMEM127 TNFAIP2 TNFRSF14 TNFRSF1B TNIP1 TOM1 TPP1 TYMP UGT1A4 UGT2B4 UGT2B7 UNC93B1 UROC1 VASP VNN1 VTN ZC3H12A
